# PMC11665843-SYB2-18-218-s001.pdf-58-TCF7_TCF7

Organism: Homo sapiens
Source: Harmonizome dataset Rummagene Transcription Factor Associations 2026
Set type: transcription factor
Association: gene-transcription factor associations from automated text-mining of biomedical literature
Measurement: association by text-mining

Genes (55):
- EVL (Enah/Vasp-like)
- RPL32 (ribosomal protein L32)
- CD27 (CD27 molecule)
- RPL23A (ribosomal protein L23a)
- RPS4X (ribosomal protein S4 X-linked)
- LCK (LCK proto-oncogene, Src family tyrosine kinase)
- RPS27 (ribosomal protein S27)
- NPM1 (nucleophosmin 1)
- RPL30 (ribosomal protein L30)
- GIMAP7 (GTPase, IMAP family member 7)
- RPL14 (ribosomal protein L14)
- INPP4B (inositol polyphosphate-4-phosphatase type II B)
- RPL5 (ribosomal protein L5)
- EEF1B2 (eukaryotic translation elongation factor 1 beta 2)
- SPOCK2 (SPARC (osteonectin), cwcv and kazal like domains proteoglycan 2)
- RPS5 (ribosomal protein S5)
- RPL10 (ribosomal protein L10)
- RPL18A (ribosomal protein L18a)
- RPSA (ribosomal protein SA)
- TRAT1 (T cell receptor associated transmembrane adaptor 1)
- CCR7 (C-C motif chemokine receptor 7)
- ARHGAP15 (Rho GTPase activating protein 15)
- ETS1 (ETS proto-oncogene 1, transcription factor)
- RPS15A (ribosomal protein S15a)
- KLF2 (KLF transcription factor 2)
- RPS19 (ribosomal protein S19)
- RPS18 (ribosomal protein S18)
- EEF1G (eukaryotic translation elongation factor 1 gamma)
- RPS27A (ribosomal protein S27a)
- RPL13 (ribosomal protein L13)
- CD2 (CD2 molecule)
- FLT3LG (fms related receptor tyrosine kinase 3 ligand)
- PTPRCAP (protein tyrosine phosphatase receptor type C associated protein)
- RPLP0 (ribosomal protein lateral stalk subunit P0)
- RPS6 (ribosomal protein S6)
- RPL3 (ribosomal protein L3)
- RPS29 (ribosomal protein S29)
- TLE5 (TLE family member 5, transcriptional modulator)
- RPS12 (ribosomal protein S12)
- SARAF (store-operated calcium entry associated regulatory factor)
- GIMAP5 (GTPase, IMAP family member 5)
- RPS25 (ribosomal protein S25)
- RPL10A (ribosomal protein L10a)
- RPS21 (ribosomal protein S21)
- NOSIP (nitric oxide synthase interacting protein)
- MAL (mal, T cell differentiation protein (MAL blood group))
- HSPA8 (heat shock protein family A (Hsp70) member 8)
- CISH (cytokine inducible SH2 containing protein)
- GPR183 (G protein-coupled receptor 183)
- LEF1 (lymphoid enhancer binding factor 1)
- RPS3 (ribosomal protein S3)
- RPS23 (ribosomal protein S23)
- IFITM1 (interferon induced transmembrane protein 1)
- C12orf57 (chromosome 12 open reading frame 57)
- EEF1A1 (eukaryotic translation elongation factor 1 alpha 1)

Study: PMC11665843
